Hepacivirus C E1 protein
Homo sapiens, Enrichr library Virus-Host PPI P-HIPSTer 2020

Set type: human proteins that interact, or are predicted to interact, with a virus or viral protein
Resource: http://phipster.org/

Genes (40):
- DAAM1 (dishevelled associated activator of morphogenesis 1)
- YWHAQ (tyrosine 3-monooxygenase/tryptophan 5-monooxygenase activation protein theta)
- ATM (ATM serine/threonine kinase)
- CD8A (CD8 subunit alpha)
- ENAH (ENAH actin regulator)
- MAVS (mitochondrial antiviral signaling protein)
- VARS1 (valyl-tRNA synthetase 1)
- PFAS (phosphoribosylformylglycinamidine synthase)
- YWHAG (tyrosine 3-monooxygenase/tryptophan 5-monooxygenase activation protein gamma)
- EP300 (EP300 lysine acetyltransferase)
- EZR (ezrin)
- YWHAZ (tyrosine 3-monooxygenase/tryptophan 5-monooxygenase activation protein zeta)
- WASF1 (WASP family member 1)
- FN1 (fibronectin 1)
- TICAM1 (TIR domain containing adaptor molecule 1)
- YWHAB (tyrosine 3-monooxygenase/tryptophan 5-monooxygenase activation protein beta)
- B2M (beta-2-microglobulin)
- STAT3 (signal transducer and activator of transcription 3)
- FMNL1 (formin like 1)
- YWHAE (tyrosine 3-monooxygenase/tryptophan 5-monooxygenase activation protein epsilon)
- STAT1 (signal transducer and activator of transcription 1)
- DIAPH1 (diaphanous related formin 1)
- SRC (SRC proto-oncogene, non-receptor tyrosine kinase)
- TUBB (tubulin beta class I)
- HSPA5 (heat shock protein family A (Hsp70) member 5)
- YLPM1 (YLP motif containing 1)
- EGFR (epidermal growth factor receptor)
- ITGA4 (integrin subunit alpha 4)
- EVL (Enah/Vasp-like)
- PDE4D (phosphodiesterase 4D)
- MEX3C (mex-3 RNA binding family member C)
- CDK2 (cyclin dependent kinase 2)
- GRB2 (growth factor receptor bound protein 2)
- YWHAH (tyrosine 3-monooxygenase/tryptophan 5-monooxygenase activation protein eta)
- SRPK2 (SRSF protein kinase 2)
- SFN (stratifin)
- ESR1 (estrogen receptor 1)
- ARHGEF11 (Rho guanine nucleotide exchange factor 11)
- BAG3 (BAG cochaperone 3)
- FASLG (Fas ligand)
